# Subwakefullness Syndrome

Organism: Homo sapiens
Source: Harmonizome dataset DisGeNET Gene-Phenotype Associations
Set type: phenotype
Association: gene-phenotype associations curated from genetic association studies
Measurement: genetic association by data aggregation from genome-wide association and other genetic association studies

Genes (7):
BHLHE41 CHRNA4 CHRNB2 HTR7 IL1B POMC SLC6A3

Link: https://www.disgenet.org/browser/0/1/0/C0751511
